hyperlysinemia
Mus musculus, Alliance of Genome Resources disease annotations

An amino acid metabolic disorder that involves an abnormal increase of lysine in the blood.

Identifier: DOID:9274
Synonyms: AASS-related disorder; familial hyperlysinemia; familial hyperlysinemias; hyperlysinemias; hyperlysinemia type I; Hyperlysinuria With Hyperammonemia
Parent terms: is a Metabolic Brain Diseases, Inborn; is a amino acid metabolic disorder
Evidence codes: IEA electronic annotation

Associated genes (1):
- Aass (aminoadipate-semialdehyde synthase): implicated via orthology, IEA based on AASS (Hsa)
